Organism: Homo sapiens
Source: Harmonizome dataset Pathway Commons Protein-Protein Interactions
Set type: interacting protein
Association: protein-protein associations from low-throughput or high-throughput protein-protein interaction data
Measurement: association by data aggregation

Genes (6):
- RNF2 (ring finger protein 2)
- UBC (ubiquitin C)
- INS (insulin)
- STIM1 (stromal interaction molecule 1)
- ELAVL1 (ELAV like RNA binding protein 1)
- MAX (MYC associated transcriptional regulator X)

Gene set: ATP2C1
ATPase, Ca++ transporting, type 2C, member 1. The protein encoded by this gene belongs to the family of P-type cation transport ATPases. This magnesium-dependent enzyme catalyzes the hydrolysis of ATP coupled with the transport of calcium ions. Defects in this gene cause Hailey-Hailey disease, an autosomal dominant disorder. Alternatively spliced transcript variants encoding different isoforms have been identified. [provided by RefSeq, Aug 2011] (NCBI Entrez Gene Database, 27032)
Link: http://www.ncbi.nlm.nih.gov/gene/27032
